# protein-N-terminal glutamine amidohydrolase activity

Organism: Macaca mulatta
Source: Gene Ontology annotations
Aspect: molecular function
Evidence codes: IBA biological aspect of ancestor; IEA electronic annotation

Catalysis of the reaction: N-terminal L-glutaminyl-[protein] + H2O = N-terminal L-glutamyl-[protein] + NH4+. This reaction is the deamidation of an N-terminal glutamine residue of a protein.

Genes annotated directly (1):
- NTAQ1 (N-terminal glutamine amidase 1): enables, IEA; IBA

Identifier: GO:0070773
Synonyms: NtQ-amidase activity
Parent terms: is a hydrolase activity, acting on carbon-nitrogen (but not peptide) bonds, in linear amides; is a catalytic activity, acting on a protein
